Organism: Homo sapiens
Source: Enrichr library Rummagene kinases
Set type: gene sets mined from supplementary tables of open-access papers
Resource: https://rummagene.com/

Genes (504):
ABCG1 ABCG4 ABHD12B ACTC1 ACY3 ADAM10 ADAMTS20 ADAMTS4 ADGRB3 ADM2 ADRA1A ADRA1D ADRA2A ADRB3 AGBL3 AJAP1 AKAP17A AKAP17BP ALOX15B AMDHD1 ANGPTL8 ANKRD33 ANKRD46 ANO2 ANO3
AP1M2 AP1S3 ARHGDIB ASCL2 ATG9B ATP2A3 ATP2B3 ATP6V0D2 B3GALT2 B4GALT6 BARX1 BCL2L14 BCL7A BEST3 BHLHA15 BMF BOLA2 BOLA2B C1QTNF4 C2CD2 C3AR1 C5AR2 CA13 CACNA1D CACNG7
CAPN6 CASP7 CBR1 CCDC148 CCDC30 CCDC32 CCDC51 CCK CCL18 CCL3 CCL3L1 CCL3L3 CD244 CD274 CD70 CD93 CDH1 CDH10 CDH5 CDHR1 CDHR5 CDK14 CDKL2 CDS1 CEACAM1
CEACAM5 CEACAM6 CEACAM7 CELF5 CEMIP2 CFAP95 CFHR1 CFHR2 CGN CHIC1 CHRM4 CHRNA3 CIDEC CIITA CLDN9 CLXN CMKLR1 CMPK2 CNGA4 CNIH2 CNTFR COL24A1 COPRS COPS4 COX6B2
CSF2RB CSF3 CSRNP3 CX3CL1 CYB5A CYBB CYP1B1 CYP26A1 CYP4F11 CYP4F12 CYP4F2 CYP8B1 DCHS2 DCSTAMP DEGS2 DES DGKB DHRS9 DIRAS2 DLGAP1 DNAAF4 DNAJB13 DOCK2 DOCK3 DPEP2
DRD2 DTD2 EBI3 ECRG4 EDN1 EDNRB EGFL6 EGFLAM EGFR EGR3 ELFN2 ELN EMILIN3 EN1 EPHB1 ERAS ERG28 ERO1A ESAM ESM1 ETV4 F2 F2RL1 F2RL3 FAIM2
FAM167A FAXDC2 FBXO39 FCGR1A FCGR1BP FGD5 FHIP1A FNBP1L FNDC11 FNDC7 FOSB FOXG1 FOXP4 FOXQ1 FPR1 FRAS1 FREM3 FUT4 GABBR2 GALNT12 GAS1 GASK1B GATM GDF5 GFRA1
GIMD1 GJA5 GJB2 GLDN GNAI1 GPR183 GPR20 GPR3 GPR88 GPRC5A GPRC5D GPSM3 GRAMD2A GRAP GRAP2 GRAPL GRB14 GRIA4 GRIK4 GSDMC GSX2 H1-4 H2BC26 H3C13 H3C14
H3C15 HAS1 HBA1 HBA2 HBE1 HBEGF HCN4 HEPACAM2 HEYL HOATZ HOXD1 HSPB3 HSPBAP1 HTR1D HTR1F ID1 IER3 IFIT1 IFIT1B IFIT2 IFIT3 IFT27 IGDCC4 IGFBP1 IGFLR1
IL11 IL19 IL20 IL20RA IL21R IL24 ILDR2 INHBE INMT INSL3 ISLR2 ITGA8 ITGB1BP2 ITGB2 ITGB3 ITPK1 IYD IZUMO2 KCNA3 KCNC3 KCNE1 KCNF1 KCNG1 KCNH1 KCNJ2
KCNK12 KCNMB1 KCNN2 KCNQ4 KCNS1 KCNT1 KCP KDR KIF26A KIF5C KISS1R KIT KLF14 KLHDC3 KLRD1 KLRG1 KRT14 KRT17 KRTAP1-1 KRTAP1-3 KRTAP1-4 KRTAP1-5 KRTAP4-11 KRTAP4-3 KRTAP4-5
KYNU LAPTM5 LENEP LGI2 LGR5 LIMD2 LMAN2L LNPK LPL LRRN1 LVRN MAB21L1 MAP3K21 MAPK15 MBOAT1 MDGA2 MEGF10 MEOX1 MESD METTL21C MGST1 MILR1 MIOX MKNK2 MMP1
MMP10 MMP11 MMP23B MMP8 MOSMO MPPED2 MRGPRE MYCT1 MYH11 MYL7 NAP1L2 NDP NEFH NEFM NETO1 NIPAL4 NKPD1 NOS3 NOVA2 NRROS NSUN7 NXPE2 NXPE3 OAS1 OGFR
OLFML1 OR10A6 OTOF OTUD7A P2RX7 P2RY1 PASK PAX1 PCBD2 PCDH10 PCDH19 PCDHA1 PCDHA13 PDE4C PENK PFKFB1 PGAM5 PGPEP1L PHYHIPL PI15 PIK3R3 PIPOX PLAU PLCG2 PLCH2
PLCXD3 PLEKHA7 PLN PODXL POLR3G POU2F2 POU3F3 POU4F3 PPARGC1B PPFIA3 PRKCG PRKCQ PROX1 PRR15 PRR23A PRR23B PRR23C PRR9 PRRG4 PSG1 PSG3 PSG4 PSG6 PSG7 PSG8
PSG9 PSMB9 PSTPIP1 PTAFR PTGDR PTGS2 PTHLH PTPRN2 PTPRQ PYY PYY3 RAB27B RAB33A RAD9B REPS2 RGS16 RGS17 RIMS2 RNF170 RSAD2 RSPO2 RUMY1 RUMY2 RUMY3 RUMY4
RXFP2 S100B SCML2 SCN1A SCN5A SCN7A SEMA6D SEMA7A SERF1A SERF1B SERPINA12 SERPINA5 SHISA3 SIGLEC10 SIGLEC11 SIGLEC15 SIGLEC16 SLC13A3 SLC13A5 SLC14A2 SLC18B1 SLC22A13 SLC25A35 SLC2A12 SLC31A2
SLC35G1 SLC35G3 SLC35G4 SLC35G5 SLC35G6 SLC3A1 SLC5A12 SLC7A2 SLC8A2 SLCO1C1 SLCO2A1 SLCO2B1 SLFNL1 SNX32 SOX30 SPATA46 SPEM2 SPSB4 SPTLC3 SRD5A2 SRD5A3 ST6GAL2 SV2C SYNGR3 SYPL1
SYT8 TBC1D7 TCP11 TDRD9 TENM1 TENT5B TEX101 TEX11 TEX26 THEMIS TLR3 TM4SF4 TMED7 TMED7-TICAM2 TMEM108 TMEM119 TMEM150A TMEM151B TMEM163 TMEM182 TMEM190 TMEM40 TMEM92 TNFSF18 TNNC2
TPD52 TPH1 TPK1 TPM4 TPRG1 TREH TRHDE TRIB3 TRIM31 TRIM6 TSPAN7 TTBK1 TUFT1 TULP2 TVP23A TYSND1 UCN2 VSNL1 VWA5A WNT1 WNT10B WNT16 XKRX ZC3H12D ZDHHC18
ZDHHC2 ZFP92 ZFR2 ZSWIM4

Gene list: PMC9761475-mmc2.xls-Table S4-Table S4 DEGs Between si-EGFR And si-NC In Ovarian Stromal Cells EGFR
Study: PMC9761475
